Organism: Rattus norvegicus
Source: Gene Ontology annotations
Aspect: biological process
Evidence codes: IBA biological aspect of ancestor; IEA electronic annotation; ISO sequence orthology

Genes annotated directly (5):
- Angptl3 (angiopoietin-like 3): involved in, IEA; ISO
- Apoa1 (apolipoprotein A1): involved in, IBA
- Apoa4 (apolipoprotein A4): involved in, IBA
- Apoa5 (apolipoprotein A5): involved in, IBA; ISO
- Apoe (apolipoprotein E): involved in, IBA

Further genes annotated to more specific terms (42):
- Abcg5 (ATP binding cassette subfamily G member 5)
- Abcg8 (ATP binding cassette subfamily G member 8)
- Adora1 (adenosine A1 receptor)
- Angptl4 (angiopoietin-like 4)
- Angptl8 (angiopoietin-like 8)
- Apoc1 (apolipoprotein C1)
- Apoc2 (apolipoprotein C2)
- Apoc3 (apolipoprotein C3)
- Apoc4 (apolipoprotein C4)
- Bloc1s6 (biogenesis of lysosomal organelles complex 1 subunit 6)
- C1qtnf3 (C1q and TNF related 3)
- Dgat2 (diacylglycerol O-acyltransferase 2)
- Fabp1 (fatty acid binding protein 1)
- Fbn1 (fibrillin 1)
- Fitm2 (fat storage-inducing transmembrane protein 2)
- Fundc2 (FUN14 domain containing 2)
- Gckr (glucokinase regulator)
- Gip (gastric inhibitory polypeptide)
- Gpihbp1 (glycosylphosphatidylinositol anchored high density lipoprotein binding protein 1)
- Hmgcr (3-hydroxy-3-methylglutaryl-CoA reductase)
- Hnf4a (hepatocyte nuclear factor 4, alpha)
- Il18 (interleukin 18)
- Ldah (lipid droplet associated hydrolase)
- Lipc (lipase C, hepatic type)
- Lpl (lipoprotein lipase)
- Map2k1 (mitogen activated protein kinase kinase 1)
- Med13 (mediator complex subunit 13)
- Mia2 (MIA SH3 domain ER export factor 2)
- Mtln (mitoregulin)
- Nr1h3 (nuclear receptor subfamily 1, group H, member 3)
- Nr1h4 (nuclear receptor subfamily 1, group H, member 4)
- Osbpl11 (oxysterol binding protein-like 11)
- Osbpl8 (oxysterol binding protein-like 8)
- Pla2g12b (phospholipase A2, group XIIB)
- Pnpla2 (patatin like domain 2, triacylglycerol lipase)
- Pnpla8 (patatin like domain 8, phospholipase A2)
- Rora (RAR-related orphan receptor A)
- Scarb1 (scavenger receptor class B, member 1)
- Sesn2 (sestrin 2)
- Sirt1 (sirtuin 1)
- Slc25a27 (solute carrier family 25, member 27)
- Xbp1 (X-box binding protein 1)

GO term: acylglycerol homeostasis
Any process involved in the maintenance of an internal steady state of acylglycerol within an organism or cell.
Identifier: GO:0055090
Synonyms: glyceride homeostasis
Parent terms: is a lipid homeostasis
Child terms with annotated genes: triglyceride homeostasis (46)
